NACC2 (NACC family member 2)
Homo sapiens, ChEA3 tissue library, urinary

Content: genes co-expressed with the factor in samples of this tissue

Co-expressed genes (300):
RUSC2, METRN, AJM1, CEP170B, KIF1C, GJC2, ZBTB47, FBXL14, TPRN, TSC22D4, RGS9BP, ZXDA, ABCD1, BOK, CPLANE2, GAS6, TCAF1P1, AC009299.5, TAGLN, LRP10, CENPB, RP11-710M11.1, AC006538.4, NBL1, ROM1,
AC002069.5, PITPNM1, NUDT18, ALDH1B1, AC093698.1, KLHL21, RNPEPL1, HPS6, RAB11FIP5, OGFR, KRT8P7, TIGD5, MAP3K10, NR1H2, NCS1, TLN1, RP5-1107A17.2, WDR81, SHB, NBPF17P, ARHGDIA, BICC1, RPL9P18, SNPH, FBXW5,
NDST1, ZNF598, RPL4P5, TESK1, GRIN3B, TOR4A, CD151, MAMDC2, VPS18, CTIF, SCAF1, GJD2, HSPA8P8, TOR1B, RP11-293B20.2, NXT1P1, FASTK, AC037459.4, SLC25A1P3, ADIPOR1P2, ESRRAP1, JPH2, BBC3, AC129492.1, CNN1,
NPM1P14, IKBKGP1, FKBP4P6, EIF4A1P7, HOMER2P2, JCAD, CEP57L1P1, SVIL, GBP1P1, WDR1, DAGLA, ZNF574, ABHD17A, MVP, EEF1A1P2, KSR1P1, AC011530.4, RP11-95M15.2, C1QTNF1, TEKTIP1, RP11-41L14.1, LMTK1, ZBTB4, PEX6, SDF4,
CHCHD2P6, HMGB1P48, PKD1P6, ATG9A, CAPN15, LMTK2, ZNF37CP, TNIP1, CLUH, MGAT4B, FAM219A, C7orf25, SETD1B, MAPK11, TBL3, CTDP1, CCND3, ABTB2, RPL7P54, PHB1P11, CTD-2375G15.1, MKNK2P1, FCGR2A, SH3BP4, KRT18P42,
ARSA, FEM1AP2, GBX2, RP11-278L15.6, RP11-496I2.4, AC006987.6, RPL7AP73, MAN2B1, RP11-296P7.4, DNAJB5P1, PRR18, HNRNPFP1, CTB-88F18.2, HMGB2P1, RPS2P52, SLC4A2, INSM1, TRIM47, SLC35C1, GSC2, HS1BP3, AL050303.12, GGN, NOXO1, PI4K2A,
AC004076.9, PCDHA14, ZNF524, SMTN, PKNOX2, NUTF2P8, LIMS2, RBM20, PAK4, FZD8, FSCN2, CHPF, RPS6KA4, NAGLU, BHLHA9, RP11-49C9.2, CCT6P4, TMEM250, ACTBP8, GAS2L1, WIZP1, RP6-186E3.1, ZFP64P1, NHP2P2, STK11,
PBX2P1, FAM90A14, RP11-419L20.2, UBTD1, TRIP6, RNPS1P1, GCC1, AC002310.13, ACTG1P16, XRCC6P2, STIM1, ZNF319, RP11-552E4.2, XXBAC-BPG246D15.9, AP5B1, SEPTIN7P4, ASB2, FURIN, DVL1, DOHH, MAP3K11, RP11-83J16.1, POM121L8P, RAB5C, SUN2,
TMEM187, BCAR1P1, SEPTIN7P5, CDIPT, MYH9, ESRRA, FAM90A9, RP11-166J5.1, SNX8, CTU1, SLC12A4, CYBA, PLEKHM2, HNRNPCL3, PROB1, CUEDC1, CTD-2571E19.3, RP5-1128N12.2, PIEZO1P2, RRAS, DPP3, PIM3, PGAP6, NTF6A, ZNF536,
RPL3P8, RP1-309K20.6, TPM2, TUBBP1, POM121L3P, FAM90A8, HSPA8P9, ZER1, ZNF787, KCNJ18, PTPA, RHOC, KRT18P25, HSP90AA2P, SPRYD3, CFAP184, FEM1AP1, CDC42SE1, TNRC18P3, TSSK6, LRRC73, CELSR1, CDKN1A, CTD-2033A16.2, SHISA4,
RP5-827C21.1, ITGB5, KRT18P8, ZNF646, CBX6, PACSIN2, DNAJC5, RP3-341D10.1, SBF1, MYO1C, CTC-559E9.12, TLNRD1, RAPGEF1, ZNF668, CD82, FRMD8P1, TFE3, ABHD15, TRADD, RP11-713C19.2, ZNF703, NACC1, SBNO2, SAMD4A, CTB-33G10.1,
DNASE1L1, MSRB3, ZNF807P, AGPAT2, RP11-274J15.2, SCAND3, MMP24, PPIC, GAPDHP2, PPP2R5B, FAM90A5, CSRP1, PROSER2, MYO1E, RP11-356O22.4, CPTP, TNFAIP1, RP11-536P16.5, ARMC5, SSNA1, SGCA, TRIM35, UAP1L1, GSN, PARP10
